Organism: Homo sapiens
Source: ChEA3 tissue library, all tissues
Content: genes co-expressed with the factor in samples of this tissue

Co-expressed genes (300):
RP3-403A15.1, RP11-736N17.11, RP11-447H19.4, CNIH2, RPL12P28, NCKAP5, GPC2, AC017080.1, MAP1B, TMEM270, ZNF428, AC093826.1, TTC3, NACAD, MEX3A, GDAP1L1, RPS15AP38, ELAVL3, RP11-603B24.1, ADAMTS13, PHF21B, RPS20P2, MAP6, TMEM74B, PI4KAP2,
GJA1P1, GKAP1, WFDC3, LEMD1, RPL17P25, AC026248.1, GSG1L, RPL17P37, CELF5, NICOL1, STMN2, RP11-147I11.1, NPIPA3, RP11-83J16.3, LHX2, LINGO1, ANKRD13B, APC2, NDN, DDAH2, EP400P1, CDKN1C, SBK1, RP11-53I6.1, GTF2IP1,
PGM5P2, LRRC55, NOXO1, DTX3, FAM229A, H3P6, RPL3P13, PHF14, RPSAP20, AC007881.4, GAP43, NCBP3, PRR36, ANO8, RP11-95P9.1, DCAF5, MIIP, TCEAL2, GDPD1, RPS24P16, MAB21L3, DLGAP4, POU2F2, TCP10L, XRCC6P4,
UCHL1, RP11-849F2.7, RP11-57C19.6, DALRD3, STK16, RP11-302F12.1, FIMP1, AF277315.13, COPS9, HSPE1P2, RP11-296O14.1, GALNT9, DNAAF4, SIX3, RPL13P6, GOLGA8T, HSD17B7P2, RPL6P27, FRMD4A, PPP1R9A, PDP2, RP11-507E23.1, EFS, DBNDD1, AC073657.1,
DPYSL3, TUBA1A, FAM171A2, RP5-878I13.1, ZNF48, ZNF618, BRSK2, LUC7L3, AC007365.4, INA, ZSCAN18, SNRPFP1, KIF5C, NOVA1, SRGAP3, AC136612.1, RPL7AP73, TPSG1, CPT1C, RP5-890O15.3, RPS6KL1, PSMG4, ASIC1, SREK1, RP11-1042B17.1,
CCDC30, RP11-107F6.4, ATCAY, SLC14A2, PCGF2, SSBP3, UBE2QL1, AC092933.4, HERC2P5, CELF3, BEX2, DRC5, GNAO1, HERC2P8, RP11-325O24.5, COX7C, EEF1GP4, CTXN1, RP11-44M6.3, BEND5, ANKRD36, PNISR, SYT5, SINHCAFP3, RP11-1046B16.1,
PCDHA14, RPS6P25, TCAF1, EIF5B, TUBB2B, IGHVII-30-43, AC011753.6, ZFHX4, CTC-505O3.1, DDX52, KCNK15, AB019441.29, NHLH1, SPATA17, RP11-416L21.1, DENND6B, ISLR2, RPL34P1, RPL6P30, RPL26P3, SLC37A3, CH17-5A7.1, STAG2, RGS12, RPS15AP11,
AC069154.4, AC008565.1, CACNG7, DPYSL4, ANK3, TRAPPC4, NPM1P40, EOMES, TAGLN3, NKAIN1, IGLON5, RPL17P41, DYNLT2B, MIDN, BTBD19, RP3-497J21.1, RP11-83M16.1, RPS24P17, MAGEF1, DRAXIN, RP11-346I3.2, RNFT2, AC127070.1, DPYSL5, SLC4A8,
RP11-339B9.1, CTD-2218G20.1, RP11-93K22.1, RPL35AP19, SCRT2, RPS15AP40, TTLL7, RPL3P4, AC009060.2, RP11-334A14.2, MAPKAPK5, CDK20, RP11-213G2.3, EPB41L1, TCEAL5, CASTOR3P, ZIC1, ARVCF, RP1-276J11.2, RPL37A, RP11-384C12.1, MYL6B, CTC-260E6.2, GPM6A, XKR4,
JPH4, MAST1, RPL7AP2, CCER2, CEP290, STMN4, MTND1P3, SOBP, ARMCX7P, ZNHIT3, AL354828.2, RP3-384D21.2, DHRS7B, GNAZ, LYRM2, LLNLF-187D8.1, SMARCA4, H3P44, FAM229B, ZSWIM5, PPP1R3E, BASP1, AC068724.1, SLIT1, RP11-403P14.1,
OR9Q1, RD3, NSG1, RP1-15D7.1, EMX2, SPAG8, INSM1, HNRNPUP1, TMEM121B, RP11-536C10.1, ST13P6, EEF1A1P41, PNMA8A, RPL7P9, RP1-52D1.1, GNRHR2, RP11-397E7.1, ELFN1, ELAVL4, CSMD1, RP11-20O24.4, UPF3B, HLA-V, GRIK5, TNRC6A,
NBEA, CELSR3, SEZ6L2, RP11-175B9.3, LHX5, ST8SIA2, COX6A1P3, CCDC136, RP11-230C9.1, BPHL, MSANTD3-TMEFF1, SOX1, SEPTIN3, KCNG4, RPS29, FAM86B1, RP11-10G12.2, RP11-270M14.1, TTLL3, SRPK2P1, YAE1, RP11-382A20.3, NCAM1, RP11-383G10.3, STOX2

Transcription factor: ZFHX2 (zinc finger homeobox 2)
